C5 vertebral cartilage condensation
Mus musculus, Alliance of Genome Resources curated wild-type expression

Identifier: EMAPA:19339
Parent terms: is a cervical vertebral cartilage condensation
Aspect: anatomical structure

Genes expressed here (9):
- Hoxa5 (homeobox A5): (TS19, RNA in situ) PMID:8625838; (TS20, RNA in situ) PMID:1976088; 1 more
- Hoxb4 (homeobox B4): (TS19, RNA in situ) PMID:8625838
- Hoxa4 (homeobox A4): (TS20, RNA in situ) PMID:2576648
- Hoxd4 (homeobox D4): (TS20, RNA in situ) PMID:2898782; (TS19, RNA in situ) PMID:8625838
- Pax1 (paired box 1): (TS20, RNA in situ) PMID:8625838
- Hoxb5 (homeobox B5): (TS19, RNA in situ) PMID:8625838
- Bmper (BMP-binding endothelial regulator): (TS20, immunohistochemistry) PMID:20807528
- Hoxc5 (homeobox C5): (TS20, RNA in situ) PMID:1976088
- Hoxb3 (homeobox B3): (TS19, RNA in situ) PMID:8625838
